SDHAF2 (Homo sapiens): relations recorded in curated interaction databases

SDHAF2 interacts with ABCA2 (IntAct/BioGRID) [PMID 26496610]; CCDC90B (IntAct/BioGRID/HPRD) [PMID 16169070]; CCNB1 (BioGRID) [PMID 22939629]; COA7 (BioGRID) [PMID 22939629]; CORO2A (IntAct/BioGRID) [PMID 26496610]; CTNNA2 (IntAct/BioGRID) [PMID 26496610]; CTTN (BioGRID) [PMID 22939629]; CWF19L2 (IntAct/BioGRID) [PMID 26496610]; CYP4F2 (IntAct/BioGRID) [PMID 32296183]; EEF1A1 (IntAct/BioGRID/HPRD) [PMID 16169070]; ELP1 (IntAct/BioGRID/HPRD) [PMID 16169070]; HSPA8 (IntAct/BioGRID) [PMID 26496610]; HSPA9 (IntAct/BioGRID) [PMID 26496610]; IMMT (IntAct/BioGRID/HPRD) [PMID 16169070]; KLHDC2 (IntAct/BioGRID) [PMID 26496610]; NOL8 (IntAct/BioGRID) [PMID 26496610]; OXCT1 (BioGRID) [PMID 22939629]; PCMT1 (BioGRID) [PMID 22939629]; PLAUR (BioGRID) [PMID 22939629]; RBM12 (BioGRID) [PMID 22939629]; RRM2 (IntAct/BioGRID) [PMID 26496610]; SDHA (IntAct/DIP/BioGRID) [PMID 19628817, 26496610, 28514442, 33961781]; SEC22A (IntAct/BioGRID) [PMID 32296183]; SH3BGRL (BioGRID) [PMID 22939629]; SKP2 (BioGRID) [PMID 34237211].
SDHAF2 interacts with SLC1A5 (IntAct/BioGRID) [PMID 26496610]; SSX2IP (IntAct/BioGRID) [PMID 26496610]; SUCLG2 (BioGRID) [PMID 22939629]; SUMO2 (BioGRID) [PMID 22939629]; TRIM25 (BioGRID) [PMID 29117863]; TRIM67 (BioGRID) [PMID 36215168]; UBXN7 (BioGRID) [PMID 22939629]; UQCRFS1 (BioGRID) [PMID 22939629]; VCL (BioGRID) [PMID 22939629].